# IRF1 (interferon regulatory factor 1)

Organism: Homo sapiens
Source: ChEA3 tissue library, liver
Content: genes co-expressed with the factor in samples of this tissue

Co-expressed genes (299):
SLAMF7, NLRC3, PPP1R16B, LAT2, RASSF5, PTPRC, LCK, PSTPIP1, PIK3CD, ACAP1, CD2, PTPN22, TBC1D10C, LAX1, PTPRCAP, IL16, SASH3, TRAF3IP3, PYHIN1, FASLG, ARHGAP30, CCL4, APOBEC3G, TRBJ1-5, TRBC1,
CYTIP, CD244, RASAL3, TMC8, PRKCH, TAGAP, ARHGAP45, CD300A, KLRK1, RAC2, CCL3, DENND2D, IKZF3, TIGIT, ALOX5AP, KRT73, RASGRP1, SAMD3, FCMR, ARID5A, IRF8, PARVG, GIMAP6, RCSD1, ITGAL,
KLRB1, STK10, PTGDR, CD247, TRDC, IL2RB, CCL4L2, KLRF1, ITK, MATK, TRGC1, LPXN, SH2D1B, CD160, PTGER4, CORO1A, TOMM20P2, NFKBIA, SEPTIN1, CD53, RP11-23J18.1, LY9, GZMA, GIMAP7, ARHGAP9,
EOMES, FGD3, RP4-742C19.12, TRGV7, GBP5, GPR171, NCR3, IL2RG, FCRL6, AOAH, TRGV8, CD3E, RHOH, CST7, KLRG1, FGR, LCP2, HSH2D, MYO1F, MYBL1, FTH1P22, IL12RB2, LCP1, NKG7, SLA,
DEF6, TRGC2, S1PR4, COLQ, SIGLEC17P, KLRD1, SLAMF6, PTPN6, MAP4K1, RP11-182I10.2, DOCK2, TMIGD2, ITGB2, PITPNC1, TRBC2, NCR1, ARAP2, GIMAP1-GIMAP5, PTPN4, TRGV9, CYRIB, DUSP2, STAT4, JAKMIP1, ADGRE5,
SIPA1, RP11-277P12.6, ABI3, LSP1, DUSP1, ADRB2, PVRIG, IL10RA, CARMIL2, CD69, GIMAP1, ARHGAP25, INPP4A, CLEC2B, PIK3R5, YPEL1, GPR174, HCLS1, CYTH4, RASSF1, IL23R, FYN, TRGV10, ZBP1, AC013264.1,
CD96, GPR68, LINGO3, DDX5, RP11-1094M14.8, STK17A, TYROBP, RUNX3, CARINH, THEMIS2, RGS1, FCRL3, HCST, TRDJ1, TRBJ2-3, SYTL3, INPP5D, ARHGEF3, SH2D3C, RP11-402J7.2, SH2D2A, IL27RA, IL12RB1, XCL1, GZMM,
PPP1R15A, TRBJ1-6, IL18RAP, RP11-705C15.2, MCTP2, ZAP70, JAK1, SH2D1A, TAP1, CCDC88B, IKZF1, FOS, EMB, PARP8, S1PR5, IER2, DOK2, SKAP1, MYO1G, ST8SIA4, PTPRE, ADAM8, RASA2, CTD-2320J21.1, GZMOP,
CYLD, SLC4A10, SCML4, RCBTB2, NFKBIZ, GNG2, GZMK, TRGJP1, CLNK, IFNL1, PNRC1, VAV1, TRBJ1-2, TRBJ1-3, XCL2, TAPBP, IFNG, EFHD2, RP11-1094M14.7, PTPN7, JUNB, TRBJ2-2P, TRBJ1-1, SLFN12L, CXCR6,
ETS1, ZFP36L2, LIMD2, PLCL2, SNX20, TRBJ2-4, ZFP36, CARD11, TRDJ4, TRBJ1-4, GIMAP4, PTK2B, RNF166, TBX21, RP11-167N4.4, TXK, BTBD6P1, BET1P1, TMSB10P1, CD6, CCDC69, BTG1, SUN2, STK17B, HAVCR2,
SIGLEC7, GFI1, CD38, GRK2, DOCK10, HOPX, IFITM1, TRGJP2, CORO7, RP11-493E3.2, RNF125, CYTH1, CCR5, NFATC2, TKTL1, RP11-354B3.1, CTSW, HLA-E, DNAJB1, HLA-F, IGHV1OR15-1, RP11-294C11.4, ARHGEF1, H3-3B, RP11-524L6.3,
IL18R1, GZMH, TRBJ2-7, RPL21P38, RP11-686D22.10, KLRC1, KIR2DL4, MBP, TRAT1, TRGJP, CDK5R1, CCND3, GFOD1, MAT2B, SYK, HSPA1B, BCORP1, PLEKHF1, MAP3K8, ID2, FSD1, UBASH3A, PLAC8, TOX
